Organism: Homo sapiens
Source: Enrichr library DSigDB
Set type: genes related to a drug: targets, kinase assay hits, perturbation signatures and literature links
Resource: http://tanlab.ucdenver.edu/DSigDB/DSigDBv1.0/

Genes (37):
PADI3 PARP2 TNF ESR1 CYGB CASP8 HPD CYP1A2 DHX40 CD8A IL6 HSD17B10 ROS1 CASP9 CYP2C9 ABCA1 CASP3 OPTN BCL2 CYP2C19 PR@ SIRT1 VEGFA AURKB TP53
RNASEH2A CYP2D6 SLC7A1 CYP2C8 BBS9 INS PRDX2 GPX1 CYP3A4 MPO EREG CD4

Gene list: Psoralen BOSS
